microRNA set: GO0006959 humoral immune response
Species: Mus musculus
Database: miEAA, miRWalk GO mature

microRNAs (14):
- mmu-miR-298-5p
- mmu-miR-34a-5p
- mmu-miR-27b-3p
- mmu-miR-7b-5p
- mmu-miR-223-3p
- mmu-miR-26a-5p
- mmu-miR-200b-3p
- mmu-miR-24-3p
- mmu-miR-17-5p
- mmu-miR-351-5p
- mmu-miR-146a-5p
- mmu-miR-297a-5p
- mmu-miR-125b-5p
- mmu-mir-483
